L-homocysteine biosynthetic process
Candida parapsilosis CDC317, Gene Ontology annotations

The chemical reactions and pathways resulting in the formation of L-homocysteine.

Identifier: GO:0071269
Synonyms: L-homocysteine anabolism; L-homocysteine biosynthesis; L-homocysteine formation; L-homocysteine synthesis
Parent terms: is a sulfur amino acid biosynthetic process; is a serine family amino acid biosynthetic process; is a homocysteine metabolic process; is a non-proteinogenic amino acid biosynthetic process
Aspect: biological process
Evidence codes: IEA electronic annotation

Genes annotated directly (1):
- MET15 (bifunctional cysteine synthase/O-acetylhomoserine aminocarboxypropyltransferase): acts upstream of or within, IEA
